# organ system cancer (part 1 of 2)

Organism: Homo sapiens
Source: Harmonizome dataset GWASdb SNP-Disease Associations
Set type: disease
Association: gene-disease associations by manual GWAS curation
Measurement: genetic association by data aggregation from genome-wide association and other genetic association studies

A cancer that is classified based on the organ it starts in. (Human Disease Ontology, DOID_0050686)

Genes (3150):
FUT6, APOE, FUT2, ABO, FGFR2, CHRNA3, XKR6, TERT, HYKK, ARID5B, ADH1B, FUT3, TOMM40, LPA, SHBG, CLPTM1L, KITLG, RPL22L1, HLA-DQA1, IKZF1, ST6GAL1, ALDH2, LNPEP, FTO, IPO8,
GPX2, MC1R, CHRNA5, CHRNB4, TSBP1, LDLR, MCM8, RYR2, IREB2, SLCO1B1, HLA-DPA1, FAM3B, DNAH11, SMAD7, IRF4, GPATCH4, ADH7, HLA-DPB1, CACNA2D3, PLCE1, HELQ, PTPRD, TNPO3, TP63, CSMD1,
DAB1, SMC1B, TMEM150B, JAK2, SMG7, MAGI1, CDH13, RASIP1, MSMB, SNAPC4, KCTD10, CHST11, HNF1B, ELMO1, CDK10, AFP, CDKN2B-AS1, BAK1, CNTNAP2, TGM5, GLIS3, RBFOX1, MED4, GOLGB1, TYR,
ITGA6, ENTPD3, PTPRJ, SRGAP1, ASTN2, ITPR2, KLK3, ATXN1, ZNF365, PSMA4, MALRD1, RBMS3, HLA-DQB2, CASC15, CNTN5, SLC24A3, NRG3, EGFR, FRMD4A, TMEM132D, ABI3BP, BTNL2, APP, ANKS1B, PPIP5K1,
SP140, MSH5, CACNA1C, DLG2, ADAMTS7, COL13A1, ST8SIA6, CTIF, DBP, CLPB, ESRRG, ERC2, TP53, PRRC2A, FUT2BP, ERBB4, PCDH9, GEN1, NDUFA13, AOX2P, PEX6, AIG1, THADA, FOXP1, PCDH15,
KIAA1217, GNB1L, HERC2, SHLD1, BMPR1B, SLF2, C2, CEBPE, SCUBE1, FAM20A, NXPH1, SGCD, MDGA2, TRAPPC9, TBC1D22A, PRKG1, CLIC5, MAD1L1, GRIK1, CALCR, PSCA, WWOX, PARD3B, MCTP1, LRP1B,
SLC8A1, DMRT1, SLC51A, SPRED2, SOX5, LINC01621, ACOXL, KCNJ3, FUT1, FRMD5, APOM, CADM1, LRFN2, LDB2, RBM39, ZFAND4, MLPH, DCC, MACROD2, PRKN, CFAP61, GALNTL6, SMAD6, ITGB2, RELN,
TACC3, NTM, SBF2, KLHL32, CPS1, CCDC174, PRR16, EMBP1, MRPS17, WHRN, MLLT10, FARP1, LAMA2, MEMO1, ASPA, HSD17B12, KIF16B, ARHGAP15, JMJD1C, CADM2, BARD1, JAZF1, SRD5A3, UMODL1, SLIT1,
TIPARP, RPL18, PTPRM, SULT2B1, NRXN3, SUPT3H, PLA2G4C, MAP2, ARFGEF1, GALNT1, NOTCH4, NBEA, HS3ST4, PDE4D, KIAA1328, SPMIP2, NBAS, NKAIN3, TOX, EEF1D, INTS9, GRM7, ANKFN1, TPK1, CHD9,
ADAMTSL3, PXDNL, ZNF385D, CYP2C8, DSCAM, NMRAL1, PKHD1, LPP, ROBO2, ABCC1, UIMC1, DCLK1, USP45, CACHD1, PAX2, SLX9, NAA25, LHPP, ALPK3, FGF12, GRIN2B, RPS6KA2, DEUP1, SDHAF3, HECTD4,
SMARCB1, APBA2, NDUFV3, B3GNT3, LOC146513, POLR1HASP, VTI1A, ITPR1, LINC00540, ARMC8, PIGU, CADPS, LSP1, HDAC4, ZNF652, USP10, RUNX1, SLC4A7, CHEK2, PTPRO, SEZ6L, EIF3E, C6orf89, ASS1, FBLN1,
TFEC, NGEF, GPR161, DDC, LINC00578, MACROD1, LIMCH1, GBA3, DOP1A, KIF13B, CARD8, MARCHF1, MYNN, TMEM128, PDLIM5, SCHIP1, SORCS1, AKNAD1, SERPINB11, GARIN1B, LOC339862, ABCC11, DTNB, PYGM, ERCC3,
RAB23, ATP6V1E1, LOC728755, LUZP2, UBE2W, IQCJ, KCNB1, ELOVL6, PAQR5, SLC9A9, PRKAA1, BBS2, CTNNA2, TMEM165, LYN, SAMD3, FAM111B, PDZRN3, MICOS10-NBL1, DCAF4, FAM163A, NUP160, SPTBN1, LRP5L, KMO,
SCN3A, CSPP1, MAN2B2, PADI3, CFAP299, CD38, FGF6, ENTREP2, PELP1, SNAP25, IRAK3, OSBPL1A, ABCC5, FRMD6, SGK1, SNCA, SEMA3E, CLOCK, TRMT9B, CDKAL1, USP13, CDH23, CHD2, FHIT, CERS5,
GATAD2A, FAM13A, HSP90AA6P, HCG18, NELL1, GATA3, ATF7IP, TAFA5, MTUS2, NEGR1, GALNT18, LRMDA, SLC22A3, MAGI2, HMGCR, LIN28B, PLPP3, CCDC170, ADARB2, PLD5, TMEM156, MCM3AP, JAKMIP3, PIP4K2A, ADH1C,
EEFSEC, TP53BP1, ARHGEF10, CHN2, AGBL1, BABAM1, CLRN2, KAT2B, MBNL1, DOCK1, FARP2, RABEP1, PPA2, LINC00189, C1orf115, MAP1A, RAD51B, SCARB1, DLGAP1, FMN2, FAS, CELSR1, TRAF5, MTHFR, SASH1,
ODF2L, DGKI, OGFRL1, FRMD8, CLSTN2, PDE3A, BRCA1, RAB5C, GNA12, DIRC3, CDH4, TCF19, CCSER1, PCSK6, SLC26A3, FAT4, IFNLR1, MGAT3, TTC7A, NTNG1, IQSEC3, NR5A2, SNTG1, INSC, SEMA5A,
DGKB, CEP128, CNTN4, MAN1B1, ABCG8, SHROOM3, SLIT3, ZMYND15, NRG1, ABCC6, UROS, SH2D4B, USH2A, TTYH1, LOC100507195, NAALADL2, RBFOX3, RTEL1, GRID1, ARHGEF19, PADI6, KIF26B, GCKR, POLR1H, ALKBH6,
PDCL2, CTSH, SLC7A8, RAB31, PSORS1C1, CLIP3, MDM4, FBXO11, GPR149, UBASH3B, APAF1, IKBIP, DCTN5, COL18A1, SGCZ, WHR1, CA11, CFB, RGS7, TTC21A, ADCY2, GPA33, ZNF607, ABCA8, SOX6,
AIFM2, SP100, ZFYVE1, ATXN2L, SMG6, SLC2A5, GTSF1, COL5A3, LHFPL6, RNF168, POU2AF3, DPH6, MTAP, RARS1, TCF3, ABCF1, PIGF, MRPL23, ENTPD1, VRK3, SPRYD4, MAP1LC3B2, PACSIN2, ZMIZ1, PPP1R18,
CPM, AGBL4, LILRB4, GTF2H1, DELEC1, GNAI1, NUDT3, PITPNM3, ARHGAP35, DOCK5, EHBP1, TMEM222, TSEN2, CWF19L1, CDH12, GABRB1, CRHR1, BPTF, AADACL3, P4HA3, WNK1, RNF39, PDE1A, TMEM129, ZNF207,
ARID1A, BACH2, LOXHD1, ALDH7A1, ACAD10, OPRD1, GAK, MROH2A, RAI1, AKAP13, MAP3K5, MTUS1, ADGRB3, RSU1, PRKCB, ZC3HAV1, ONECUT2, ITPR3, ARHGEF15, UNC5C, TRPM1, LRRC4C, MICAL3, SMG1, HEATR3,
SEC16A, TRMT2A, IL7R, SLC52A3, ATG10, TTK, RORA, DNAH17, GALNT10, RIN3, HCG9, CMAHP, KLKP1, ZNF230, PRKD1, IQGAP2, CENPQ, PVT1, CCHCR1, EYS, PALS1, POC1B, RPTOR, LINGO2, ALDH1L2,
POLR1A, CDYL2, FLJ45872, LOC339975, ERAP1, METTL2A, SPINT1, TSPAN15, NKAIN2, BSG, DERA, KIF24, PRIM1, BRSK1, SLC45A3, TOX3, PDE11A, SHISA9, IGFLR1, KCNN3, ROBO1, VARS2, PLK3, RNF144B, DNAH6,
CASZ1, LMO1, VASP, GARIN2, SLC39A11, PHLDB1, ZNF804B, LOC400794, CDK8, UNC13C, ABCC4, IL33R, SMAD3, MRTFA, ABCC3, LMTK2, MECOM, ANKLE1, MAP4K4, SUSD5, SLC6A3, COL25A1, PRICKLE1, NOL8, KCNIP4,
KIF1B, KIAA1671, KCNIP1, CAPSL, DSE, P3H2, SKAP1, TOGARAM1, CRTC1, TAMM41, RANGAP1, RERG, VIT, RHD, RBM6, CLCN6, ITGAM, SGMS1, BNC2, ACAP1, PLA2G6, RGS17, SECTM1, TMEM248, ZBTB7C,
PIEZO2, MYLK, SCFD2, UBAP2L, CENPP, ZNF407, MRPL52, EIF2B3, MUCL3, KCNQ1, SPAG16, ADGRA3, RNF43, TAPBPL, EIF2S1, RCHY1, PELI2, GFRA1, CAMTA1, CFAP43, CASP8, DENND4B, PTPRS, PTPRK, QRSL1,
PTCH2, GRB10, HELZ2, PDZD2, MTMR3, TMEM87A, MTSS1, GRIA4, BRD1, TNIK, PRKD2, GSTM3, USF1, NMRAL2P, AP1S3, CLASP2, ARHGEF3, EHD4, RHPN2, BAG6, KCNE4, OSBPL5, GATAD2B, CTBP2, MIS18BP1,
ZFPM2, ECM2, SLC39A1, ALDH9A1, CALD1, AKAP7, LNX1, MSH3, TTC3, EGR2, ANKRD44, NAV2, EIF2AK1, WDR72, IRF8, PYGL, ATF6, DMPK, PTPRT, ADCY10, VIRMA, SLC45A2, DMD, EEF1G, MRPL47,
GJA3, ST6GALNAC3, FBLN5, ZNF559, EPB41L2, ZFYVE19, TMEM183A, SPIDR, SCLT1, SEZ6, GALNT13, MYO3B, APOBEC3B, ERN2, RHBDL2, LINC00687, RANBP1, RAD21, FCRL5, CDH1, SAXO5, PPM1E, CTNND2, IQCB1, BCAT2,
ROR1, ABCF2, FADS1, CPEB4, YIPF7, SMYD3, ACLY, NCAPD2, SORBS1, DBNDD1, KCNMB2, IL1RAP, SPRYD7, APOC1, LIN52, UQCC5, VWDE, SLC44A5, SMARCAD1, SPTLC2, KDM4D, SURF4, KCNMA1, ZGPAT, ADAM29,
CDKN2A, LEPR, PRPF6, OCA2, TAX1BP1, PSD3, SKIC2, ARHGDIB, SLCO3A1, MORF4L1, AFAP1, PARD3, KHNYN, N4BP2, KSR2, CBX7, TBXAS1, TYW1, RNF146, FBXW8, MYH7B, PRH1-PRR4, NDUFAF2, THSD4, FOXE1,
EMC8, AGAP1, PLCB1, PLOD3, SNX29, SYNPR, RIT2, ERGIC1, RNF32, SLC25A16, ATM, UST, KIRREL3, SPG7, EPAS1, AUTS2, ABHD12, NSF, LRGUK, ZNF483, XPO7, CNPY4, UTP18, CFAP54, CEP89,
FNDC3B, RALYL, PKHD1L1, XBP1, SEMA5B, CALHM2, PDCD11, FANCA, CDKN2B, ELL, TMC1, SEC31A, GPC6, PEX14, MEIOB, EIF4E2, COL1A1, OSBPL3, RGS6, COL24A1, KLHL23, ABLIM1, DOCK2, UTRN, SSR1,
FRY, TRIM31, HS6ST3, ASH2L, GEMIN4, TLCD3A, C21orf91-OT1, STYXL1, EFCAB11, CHRM2, APTX, GRID2, RNASET2, CACNA1I, LOC100507065, MMP16, MB21D2, MICAL2, FLOT1, ADAMTS9, KLHDC8B, ZFP57, MAST4, FERMT2, EBF1,
TLK1, PTPRG, IGF1R, SPOCK1, LOC100129636, PM20D2, BAIAP2L1, CDCA7L, EGFLAM, POLR1D, HSPBAP1, EBI3, CA10, MYO1D, WDR35, C6orf15, EEF1AKMT3, CENATAC, PPFIBP1, EBF2, UCK2, TNXB, RPA2, HIVEP3, ZNF117,
NID1, ADH4, HLA-DQB1, HAGLR, FGD5, SYK, PTPN1, DNAAF9, CREB3L2, FCRL6, TTI2, MEI1, LRRC31, CCDC88C, ADTRP, MAP3K21, SLC7A7, RALY, CDH8, TNFRSF19, GABARAPL2, TESK2, CHI3L1, RXRG, ABHD10,
CETP, PCNP, DEPDC5, ZFHX4, NTN1, ZNF148, DCT, ANTXR1, PRKAA2, MUC1, BCAS3, CRACD, BIRC5, DSCAML1, BACH1, PAX9, SKOR2, STXBP4, CACNB4, RGS5, SH2D3A, MAP3K1, ACTN4, BPIFA3, TNRC6B,
CLINT1, RAB3C, OR12D3, NLGN1, SP4, ADARB1, CGGBP1, GRM5, DOCK9, FER1L4, RHOQ, SIDT1, POLG, MICA, ITGA9, TRERF1, PES1, PSORS1C2, GALNT14, SLX4, TMCC1, DNER, AFM, TRA2A, TCF7L2,
SLC25A24, CARMIL1, ABCC2, BDNF-AS, BRIP1, SLC9C2, BBX, CLDN11, CDKL1, CACNA1A, ANKRD11, TLL1, LOC284837, DYRK1A, TYMS, C4orf33, CELSR2, IL16, TIAM1, MTX3, SOCS5, ACTA2, ANKAR, ADGRF2P, NEBL,
PRCP, ZBTB25, SEMA3C, SLCO1A2, KLB, GABBR1, PLCG2, RUNX2, AK5, LINC00469, MRPL14, DISC1, PYY, MAP3K7CL, ASIC2, SRRM4, SAR1A, TGFBR2, NDUFAB1, EML6, USP6NL, EXT1, ATG2B, LINC00336, SDK1,
EXOSC7, FNDC4, SLC44A4, RFX6, PLEKHG4B, GIPC2, INTS2, PAK5, VAV1, DNHD1, DGKH, TEP1, CMBL, POU2AF2, ZFAT, ZNF423, SSBP3, AGR2, NFIA, AOX1, VWA3B, PLXDC2, RASGRF2, FAT3, BCL2,
PLCXD2, UEVLD, CPNE7, LOC646938, CALN1, FMN1, UBASH3A, LRRC69, NCOA3, NTMT2, CTDSPL, CFTR, TSPAN10, UGT1A10, PBX2, MYO10, SLFN5, ODAD2, TCN2, RFWD3, PGBD1, SLC35D4, HLA-DRA, FGF10, DRD2,
TRAFD1, RSPO2, BRAP, CPNE5, MOV10L1, LAMB1, ARHGAP26, ADGRL2, C1QTNF3-AMACR, STAM2, THSD7A, MEOX2, CCDC63, FADS2, SYCP2L, PATJ, OSTF1, BAALC, NMNAT1, HAPLN1, HEG1, FCRLB, WDR41, FGD6, DOCK10,
LOC100507616, ABHD8, CD69, NUP210, LRRC23, PIGN, AKAP6, LOC100287010, CPEB1, ZNF333, SLC38A10, KPNA3, KDELR3, SLC6A17, PTPN2, HSF2BP, DOCK7, LOC284294, PRDM15, CEP72, DCPS, AHI1-DT, C1orf21, HMGXB3, TARBP1,
UBA6, TMF1, RNF14, CAMKMT, PDE4B, TSGA10, SLC22A17, ALK, NCOA6, UFSP2, LOC100133286, HACE1, B4GALT1, FLYWCH1, SLC14A2, KLF12, NMT2, ARHGAP10, PEX5L, EAF2, FAM107B, BCL2L12, AMPD3, FBN1, TAP2,
FRYL, M6PR, CRIM1, BMP5, KALRN, SYT6, ATP2A1, LMBRD2, ASCC2, MYRF, SH2B1, GALNT17, ZNF827, TTC29, NUAK2, PRKCA, GPANK1, CTSS, SLC38A9, CIITA, BANP, EGFL8, ZMAT4, MAML2, NPFFR1,
TBC1D10A, CHST3, ARHGEF5, TMC3, EPS8L2, GNPTAB, COL19A1, GSDMB, ITIH1, CDC123, RAB2A, SPATA33, SLC14A1, CCND1, HCN1, S100B, CPSF2, STAT4, BBS12, ERC1, CNDP2, SGPP2, TDRD3, CCDC85A, CHTOP,
SEC61A2, ARMS2, ANO3, ABHD16A, AHRR, DEF8, BRWD1, CRCP, RASAL1, RGS3, RAD51, CASR, CIT, ANO2, NPAS3, LOC645177, BLK, PEAK1, MAPK4, TBCA, TSPAN11, ABR, ULK4, CENPE, LAMA5,
CMKLR1, SHROOM2, CLIP2, SREBF2, AGA, PLEKHA4, ITGA2, XAB2, ZFP91, TRMT10C, AAA1, P2RX7, TCP11L1, ASB3, ZNF767P, NRDC, SLC7A2, GYS2, IL1RN, CACNA1E, ALDH3A2, PLEKHM1, LY86-AS1, SNED1, PPP2R2B,
EIPR1, TAF1B, EXOC1, TEX14, FAM151A, ADAMTS17, RYR3, ANKIB1, FOXRED1, TTLL5, EGF, PPA1, TAFA1, SGCG, KHDRBS2, ZNF501, ZNF10, KCNJ6, CUL5, DAB2, LEF1, POLD3, LDLRAD4, ATP8B1, CLRN1-AS1,
TMEM255B, HSPA1B, GFM1, AFG3L1P, DNAH12, PCDH7, YES1, GPR158, BFSP1, TRIM8, SLC22A23, MANBA, BBOX1, PCNX1, RALB, ZNF577, PAK6, CHST14, SCLY, TMTC4, CTNNA3, NMNAT2, TANC1, SNF8, DAG1,
CHMP4C, AMPH, CDA, C6orf52, PBX1, FYB2, MUTYH, DPF3, TNC, EXO1, DDX18, KDM1A, HCG23, LGR4, ZNF132, FAM178B, MYO16, NLRP11, FLACC1, KMT5B, ATP2A3, CCT5, RYR1, ATE1, ZNF385B,
PAG1, ZNF471, SMOC1, NHS, BARX1, CYP39A1, PPEF1, YJU2B, USHBP1, TCF12, LOC100507002, ATF2, SHISA6, CNTNAP4, HTR1F, ZNF146, FIG4, ETV6, NSD1, LY6G6C, GUCY1A2, SPINT2, LOC100287329, NR2F6, SCAI,
USP48, IL26, PREX2, ARSB, CAMTA2, NANP, POLR1E, PLA2G4A, FLVCR2, FRK, IRAK2, NLRP2, P2RY2, CHID1, GOSR2, ANK2, RACK1, MBOAT1, SBF1, ESR1, C12orf60, C19orf12, SPON1, ACP6, LRRC34,
HORMAD2, ZBTB20, LINC00486, GPM6A, ABCA11P, PTGR1, DNAAF10, C9orf43, NCOR2, NME4, UBR3, CD5L, STK4, SMARCA5, VSTM2L, KCNK5, C8A, FRRS1L, RIMBP2, DNAH14, MCOLN2, MX2, EMID1, CCDC25, TREML2,
FAM221A, TASOR, THSD7B, ACSL3, TUSC3, TCP11L2, MYOCD, SPATC1, UBR1, CD80, TENM2, SUN1, ZC3H3, ZNF668, NPC1L1, GNAL, HMOX2, MAP3K3, RAB10, F13A1, TBC1D15, COL5A1, SYN3, FLNB, CATSPERD,
FMNL2, COL11A2, SLC25A21, MTCH2, GLI2, KIAA0825, KCNQ2, FCRL1, MEGF11, RNF181, CSNK1A1, APBB2, NGFR, TIMCC, RAB4B, PDE1C, OR51B5, ACACA, SLC2A9, PCDHGC4, JARID2, VPS13D, ALKBH8, FARS2, ZDHHC21,
GPLD1, PLGRKT, BTNL8, MED13, GPR180, C11orf21, RCC2, ABL1, RBPJ, NPFFR2, SULF1, PPME1, MTERF4, GAB2, GRM4, LRRIQ4, TNFRSF13B, ARMC2, ETFRF1, MYCBP2, SHANK2, CLMP, ATP10B, CEMIP, ZBTB16,
DAPP1, YAF2, RMP64, ZNF215, NPAS2, NDUFS8, RIC1, SYT17, CRYBG1, NFKBIL1, TANGO2, TBCD, NOS2, TXNRD2, HPGDS, KLK2, DENND1A, IL13, MAN2A1, UBE2D3, EGLN2, HPF1, ICAM5, BEGAIN, LGR6,
TRIM66, USP3, PHYH, PODXL, NOC3L, NELFE, CEP350, PLCXD3, ATF5, ARHGAP24, SMPD3, NUP210L, DDX60L, LINC00320, CHRNB3, TNFSF11, TUT7, SPINK8, ZNF3, STAB1, NCKAP5, PCNX2, TAF1C, WDFY2, GRIN2A,
EBF3, QPCT, OTOF, LARGE1, NFKBIZ, COL22A1, UQCRB, BDNF, VWA7, NPHS2, SCAMP1, MIR99AHG, PITX1, DCLRE1B, ZBTB38, ZEB2, XXYLT1, NR4A3, ZER1, MRPL36, TRPC7, FYN, TBC1D7, TRIM34, NLRP14,
RNF212, EXOC2, RCBTB1, MIGA2, PHACTR1, MRPS28, MAGED1, EIF4E3, SLC35F3, GNL2, MYLK-AS1, PTGIS, PNPLA3, SHANK3, PSMA2, CNST, DNAAF1, RMDN3, C1orf162, RSPRY1, USP49, METAP1D, PPARA, OTOL1, CHST9,
IL17F, SLC25A44, GRHL1, L3HYPDH, TRIQK, INKA2, GUCY2C, RECQL, LIMK2, IL17RD, TRIM54, ZNF304, WFDC8, DNM1, RESF1, FBXO45, CPT1A, DNAH1, FHIP2B, TRIM71, RECK, ANXA5, TET2, SLC39A6, ABAT

Link: http://jjwanglab.org/gwasdb/gwasdb2/gwasdb2/go_trait/DOID:0050686
